mRNA 3'-end processing by stem-loop binding and cleavage
Mus musculus, Gene Ontology annotations

Any mRNA 3'-end processing that involves the binding to and cleavage of a stem-loop structure. For example, histone mRNAs contain a highly conserved stem-loop sequence at the 3' end of the mRNA with a 6 base pairs (bp) stem and a 4-nt loop. The mRNA is cleaved between these two elements, after the fourth or fifth nucleotide, which is typically an adenosine.

Identifier: GO:0006398
Parent terms: is a histone mRNA metabolic process; is a mRNA 3'-end processing
Aspect: biological process
Evidence codes: IBA biological aspect of ancestor; IDA direct assay; IEA electronic annotation; ISO sequence orthology; ISS sequence or structural similarity

Genes annotated directly (9):
- Cpsf3 (cleavage and polyadenylation specificity factor 3): involved in, IDA PMID:18955505; ISS; IBA; IEA; 1 more
- Slbp (stem-loop binding protein): involved in, IDA PMID:19470752; IBA
- Cpsf2 (cleavage and polyadenylation specific factor 2): involved in, IEA; ISS; IBA; ISO
- Gm14010 (predicted gene 14010): involved in, IEA
- Zfp473 (zinc finger protein 473): involved in, ISS; ISO
- Lsm11 (U7 snRNP-specific Sm-like protein LSM11): involved in, IDA PMID:12975319; IBA; IEA; ISO
- Fip1l1 (factor interacting with PAPOLA and CPSF1): involved in, IBA
- Lsm10 (U7 snRNP-specific Sm-like protein LSM10): involved in, IBA
- Marveld3 (MARVEL (membrane-associating) domain containing 3): involved in, IBA
